Transcription factor: ZBTB33 (zinc finger and BTB domain containing 33)
Species: Homo sapiens
Database: ChEA3 tissue library, pancreas
Content: genes co-expressed with the factor in samples of this tissue

Co-expressed genes (300):
MKLN1, ZNF770, MIER3, MARCHF7, FAM8A1, LYSMD3, TMED5, CAPN7, KLHL15, FBXW11, NMD3, G3BP2, RIMOC1, WDR47, MTNAP1, TNKS2, ARCN1, GRPEL2, KIF1B, BTRC, COPS2, UBR3, MFAP3, PPP2R1B, BLTP3B,
DDX6, GTF3C4, UBQLN1, SBNO1, FBXO30, SMARCA5, TAF13, ZNF420, CCNT1, FAM199X, NCKAP1, PIKFYVE, AQR, TMX3, ATF2, TRIM37, HMG20A, PANK3, METTL16, SLC9A6, OCRL, ZNF254, VPS54, SNX25, SCYL2,
XPO4, SPAST, ZNF112, ASCC3, KIF3B, TRAPPC8, PRRC1, PUM2, LCORL, ZFR, ZNF41, STXBP5, CHUK, AP1G1, SAMTOR, TNPO1, CUL3, SNX13, PTPN11, ZKSCAN2, ADAM22, RNGTT, LRP12, RAB11FIP2, ZFYVE9,
RB1, RBBP5, HBS1L, SPOPL, SMAD5, WDFY3, LIG4, FAM220A, TADA1, HS2ST1, AKAP11, RAD17, PDIK1L, FHIP2A, SPTY2D1, ZFP92, SMAD4, AFF4, EPM2A, YTHDF3, TMEM65, EXOC2, RYBP, CGGBP1, UBE4A,
FBXL17, ZFP3, FBXO11, GPRASP3, AP3M1, MMGT1, ZNRF2, SMARCA1, EXOC5, CAND1, SOCS4, DCLRE1A, CDK8, SP3, RHOT1, STT3B, TRAPPC11, TBC1D23, PJA2, RMND5A, TOP2B, AP1AR, TRIM23, WDR36, STAM2,
API5, TMEM135, IPMK, CSDE1, GPATCH11, RPRD1A, COPB1, FEM1B, FAM234B, ZNF697, TEX2, THAP9, AGFG1, GTF3C3, COG5, ZFAND4, USP7, ARHGEF12, ZBTB41, ASB7, PHTF2, PM20D2, KIAA1143, MYNN, MEX3C,
ZNF317, FYTTD1, PRKAR2A, PTBP3, ATF6, RAB12, ZNF507, TWF1, KLHL2, RBM12B, DMXL1, RIC1, ZBTB10, SEC24A, MTREX, LATS1, USP38, ACAP2, XPR1, PSME4, DR1, ZFP1, ZNF510, FBXO38, FBXW2,
MAPK8, POLR2B, ETV3, TRUB1, SGPP1, USP9X, DIP2B, BPNT2, MIOS, PAFAH1B1, EXOC6B, RAB30, MAPK6, LMBR1, TMTC3, RBM27, USP34, RAPGEF6, ZBTB6, SLC39A6, DHX40, ZNF845, CSNK1G1, YES1, CLTC,
C5orf24, SPIN1, ZNF280B, BTBD1, PTAR1, HSPA4, CCSAP, FRS2, SNX14, ATMIN, MED13, USP24, LPGAT1, MSL2, SLC35D1, SRP72, ICE2, NRAS, RC3H2, GZF1, NAA30, RADX, ZNF624, SELENOI, RANBP2,
GTF2A1, MANEA, CNKSR2, ETAA1, PIK3R4, RAD23B, NUP58, TTC21B, PDS5A, FBXO28, PALS1, CLCN3, PPP1CB, GXYLT1, MED23, BBS10, PPP6R3, STRBP, GOLM2, ACTR8, SUCO, ECPAS, RP11-463D19.2, KLHDC10, ARFGEF1,
USP45, PTP4A1, CHIC1, TASOR, FAM20B, ATP13A3, CRKL, RAB14, SGTB, AP4E1, ATAD1, PAPOLA, SYT14, CLPX, ARK2N, NAA35, STAM, FAM120B, SOCS6, USP27X, SLC30A9, CCNC, GPR180, ZMYM4, UMAD1,
ZHX1, ATP7A, UBE2K, SLC25A46, RNF38, RNF111, FMR1, SERAC1, UBXN2B, APC, TMED7, TBK1, RRM2B, USO1, MIGA1, LSM14A, CCSER2, ARL8B, ZNF24, SENP2, ANKRD13C, TM9SF3, CTDSPL2, SEC24B, SEPTIN2
